# Fasudil hydrochloride

Organism: Homo sapiens
Source: DSigDB
Evidence: text mining of abstracts

Genes named with it (28):
- ABCA1 (ATP binding cassette subfamily A member 1): PMID 22270907, 23118936, 22160250, 24406296, 20114091, 21750859
- ACKR5 (atypical chemokine receptor 5): PMID 21787749, 21787749, 22694757, 22694757, 20077431, 21330937
- AGT (angiotensinogen): PMID 24676640, 23344570, 21330937, 21597004, 22013934
- AURKB (aurora kinase B): PMID 22521647, 20383434, 22487385, 20869980, 25035675, 22186620
- BCL2 (BCL2 apoptosis regulator): PMID 23257088, 21803115, 21455561, 23558879, 23434591, 24406296
- CASP3 (caspase 3): PMID 20383434, 21455561, 22160250, 23558879, 24901055, 24634864
- CCN2 (cellular communication network factor 2): PMID 24438608, 22942703, 24463935, 22041269, 22041269, 23812394
- CDT1 (chromatin licensing and DNA replication factor 1): PMID 23303573, 23303573, 24989004, 24989004, 19879105, 24311454
- DIANPH: PMID 23376009, 24676640, 23615507, 23615507, 20840471, 20962741
- EDN1 (endothelin 1): PMID 21756846, 23431440, 20720232, 20495147, 22670803, 24463935
- ICAM1 (intercellular adhesion molecule 1): PMID 23376009, 20042706, 23462755, 23462755, 23739770, 23739770
- IL10 (interleukin 10): PMID 23941863, 20882700, 20077431, 23418431, 22994384
- IL6 (interleukin 6): PMID 21056587, 21056587, 23941863, 20882700, 22040880, 21750859
- IRF6 (interferon regulatory factor 6): PMID 22863588, 22487385, 24405591, 23941863, 21962807, 20357711
- LDHA (lactate dehydrogenase A): PMID 23257088, 21803115, 24406296, 22429817, 24271017, 21061151
- MMP2 (matrix metallopeptidase 2): PMID 20364104, 20364104, 20921973, 22425182, 20300976, 19879105
- MMP9 (matrix metallopeptidase 9): PMID 22710066, 22710066, 21682565, 22160250, 20921973, 21541054
- MPO (myeloperoxidase): PMID 21056587, 20593289, 21962807, 20357711, 24902944, 24902944
- PPP1R12A (protein phosphatase 1 regulatory subunit 12A): PMID 20006464, 21397262, 23481864, 21035804, 21457293, 24438608
- RAB1B (RAB1B, member RAS oncogene family): PMID 22487385, 23665024, 24112171, 20357711, 21622831
- RHO (rhodopsin): PMID 22171504, 21455561, 20720232, 24634864, 23462755, 22940370
- RHOD (ras homolog family member D): PMID 23946538, 22525349, 23303573, 24989004, 24311454
- RNASEH2A (ribonuclease H2 subunit A): PMID 21457293, 21433064, 21803115, 21962807, 22072613, 21743486
- ROCK1 (Rho associated coiled-coil containing protein kinase 1): PMID 22275160, 23461757, 24763873, 19925560, 22626861, 23418304
- ROCK2 (Rho associated coiled-coil containing protein kinase 2): PMID 22521647, 20648664, 21720764, 23946538, 24244631, 22295842
- SMAD2 (SMAD family member 2): PMID 21457293, 23928001, 21743486, 24383372, 21856816
- TNF (tumor necrosis factor): PMID 23638992, 19723568, 20593289, 24634864, 24634864, 22733360
- VEGFA (vascular endothelial growth factor A): PMID 21567077, 24634864, 23428587, 20114091, 23280993, 21378147
